# Cappa

Organism: Caenorhabditis elegans
Source: Alliance of Genome Resources curated wild-type expression

embryonic cell

Genes expressed here (2):
- hlh-2 (Helix-loop-helix protein hlh-2): (Nematoda Life Stage, immunohistochemistry) PMID:9187144
- pal-1 (Homeobox protein pal-1): (Nematoda Life Stage, immunohistochemistry) PMID:11133155

Identifier: WBbt:0006664
Parent terms: is a embryonic cell
